Organism: Homo sapiens
Source: Enrichr library DepMap CRISPR GeneDependency CellLines 2023
Set type: genes whose CRISPR knockout reduces the fitness of a cancer cell line
Resource: https://depmap.org/

Genes (514):
NDUFA13 ESRRA THAP5 PEX10 MRPS2 LSM12 LMNA HSD17B4 MBTD1 NAF1 FITM2 RRAGC KRT31 DNAJB12 HNF1B MT1G RPIA ICE2 HARS2 GOLGA8M METTL17 UBE2H HEXIM1 TRMT61A FUS
MARCHF6 CAPNS1 NDUFV1 MTRF1L DIP2B RAB6A ATP23 DARS2 ARMC5 C1QTNF4 DOCK6 ARID2 PXN ANKRD17 METTL1 MRPL11 LENG8 BCAP31 MRPS27 ATXN2L B4GALNT1 MRPL3 MED7 ISCA1 SLFNL1
DDX28 PEX1 MRPS6 SLC2A1 NDUFS7 CADM4 TLCD1 TUFM EARS2 STN1 SPAG5 OS9 MCMBP WDR4 CDK8 E2F3 NAA35 HCCS PEX14 SUMF2 ZCCHC7 CCDC12 MRPL54 TPRKB PRAMEF18
MRPL23 NFRKB LENG1 ACSL4 SCYL1 ARHGEF7 STK35 SEPTIN14 COA5 SLC25A5 SLC25A26 PEX5 TSPAN31 RCC1L MT2A COQ7 CERS2 ZFX SSBP1 GET1 CTDSPL2 MTFMT CYB5B USP15 EXOC7
PAQR6 LST1 HSP90AA1 LARS2 SDHAF1 BRAP UTP14A RTRAF PDE12 SCNM1 PDCD5 DLST ANAPC13 COASY KEAP1 ZNF622 IST1 CIRSR ELOF1 BET1 WDR73 PLEKHM1 CHD8 CPAMD8 CTAGE9
NONO PEX13 PNISR TRIP13 PMM2 AARS2 OR4K1 RAD51B PYURF UCHL5 SLC7A5 CCDC159 XRCC2 USP18 DUXA PRDM10 HSPA14 GOLGA8N USF2 SREBF1 SEPHS2 ZRANB2 MTCH2 VEZT CEP97
THAP12 DMRTA2 MRE11 KLF16 PSRC1 TKT MED10 SVBP MRPL58 DHX35 ZC3H4 GGNBP2 CEP85 MRPL50 KMT2D RPUSD4 MRPL28 MRPS15 COX6B1 ENSA DDA1 GCN1 ANKRD49 LAMTOR4 MRPS18B
MLX NCOR1 ATXN10 DNAJB6 LCMT1 ITGA5 MTF1 PAK2 KRTAP9-6 ABHD17A DICER1 PARS2 PHF23 LCE1B NSMCE2 GJA3 FAF2 PPP6R3 HEMK2 NASP KNTC1 UNC50 BAALC STAG2 KCNJ9
DROSHA HAP1 CA5A SEPSECS LMNB1 CDIN1 PPP2R2A UBA5 KHDC4 SAP130 WARS2 MRPS33 SIVA1 HNRNPA1 UBE2G2 SRRM2 H2AC7 TOMM70 LGALS9B CNOT7 MRPL46 SFTA2 RRAGA RAB5C CCNC
LEMD2 MRPS31 NIPBL GPATCH1 PLEC MRPS35 GOLGA6L6 POC1A CMC1 MRPS7 MED25 SUCLG1 NME2 TRUB2 ORC3 TMEM41B UQCRB CBFB GATB PDCL3 LRRC57 WAPL CAND1 SNRNP48 SLC16A1
H2AC25 NDUFA2 P3H1 ASH2L ALX3 DUSP10 NDUFS2 STIP1 GLRX3 STAT3 ZNHIT1 MRPL12 FOXRED1 MRPL40 IBA57 GTSE1 LIN54 CARM1 FUBP1 ENDOG MCTS1 UQCC3 TUBB4B MRPS26 NFU1
OXSM TFB1M HSP90AB1 VTI1B PTCD1 GON4L KDM8 LEO1 NDUFAF4 SPRING1 IMMT EDRF1 HSD17B10 DNLZ IDH3A STARD7 COQ2 FARS2 IPPK TAF1D FOSL1 UFL1 NDUFAF3 RPRD1B USF1
MRPS28 C17orf58 GNL1 ZNF273 DMAC1 ADRM1 RGP1 NFYA TOR2A SLC3A2 VPS36 GFM1 RBM10 PICALM ACOX1 COX5B MIMS1 MRPL9 PEX2 RNF212B CORO1C AASDHPPT UAP1 SACK1H NDUFA8
PSTK ZNRD2 PRKRIP1 USE1 FKBP9 WBP4 TUBD1 ARL10 NSRP1 BAP1 TIPARP H3-3B PPP6C HSF1 TSLIG3B WAC MARCHF5 TEN1 PTBP1 POM121 TACC3 KRTAP17-1 STAMBP SUCLA2 CHCHD5
RAB10 RTN4IP1 GADD45GIP1 UQCR11 TXNRD1 EFR3A GTPBP8 MRPL16 MKRN1 PHF12 CNOT9 MRPL17 EEFSEC TIMM17A CD46 GPR84 CPNE7 FAM50A WDR48 QRSL1 FIS1 TMSB10 PTDSS1 MRPS30 MRPL47
NOSIP UBA6 MRPS18C FOXD4L5 NDUFS1 CTDNEP1 PEX26 CNOT11 HMGXB3 FRG2C COQ5 SNRPA C1QBP MRPL2 EXOC8 NR2C2AP CTC1 NSMCE1 ZNF385A NARS2 PRUNE1 MEX3A NDUFB5 YEATS2 USP1
RBBP7 TOR4A TIPRL CAMLG CYB5R4 NSUN4 GOLGA6B PEX6 UQCRQ PPP4R3A RTTN ADAT3 MRPL13 MRPL20 GLRX5 LCE3A HMGA2 CD2BP2 PTTG1 GPI AHCYL1 TRMT10C BRAT1 RNF123 CALM1
DPH1 NDUFB4 MYO9B POLR1G ZNF593 MRPL15 ADAT2 EPOP ZWILCH DERL2 RER1 EHMT2 KCTD10 UBE2S MTIF2 UFC1 MRPL24 C1D NUPR2 MRM2 NCOA4 CARS2 PRORP WDR26 HERC2
ARF6 MTERF3 SLC7A1 MRPL14 MRPS25 CAD SLC25A28 APH1A MIX23 TCERG1 CYC1 MECR FCHO2 PITRM1 AIFM1 NDUFB2 H3C11 ASCC3 KAT2A TENT4B MATR3 HIGD2A TMEM242 C18ORF21 HSPB9
POT1 ACSL3 RARS2 H2AC8 SCRN2 DPH6 MBTPS2 ACAD9 ZBTB12 ENO1 LIG3 ABCD3 BIRC6 DNAJC19 TEFM GMNN C16orf86 MRPL42 CCDC137 TWNK PEX12 RNF40 DSTN LSM14A CEPT1
EDC4 RPRD2 POTEM INTS14 HAPSTR1 ANAPC7 RABIF NDUFC1 ODF1 POLE3 HEATR6 MRPL19 ZNF468 NRDC

Set: HCC-827
